Organism: Arabidopsis thaliana
Source: Gene Ontology annotations
Aspect: molecular function
Evidence codes: IBA biological aspect of ancestor; IEA electronic annotation; ISS sequence or structural similarity

Genes annotated directly (1):
- MK: enables, IEA; ISS; IBA

GO term: mevalonate kinase activity
Catalysis of the reaction: (R)-mevalonate + ATP = (R)-5-phosphomevalonate + ADP + 2 H+.
Identifier: GO:0004496
Parent terms: is a kinase activity; is a phosphotransferase activity, alcohol group as acceptor
